Organism: Homo sapiens
Source: miEAA, miRTarBase mature

microRNAs (1):
hsa-miR-744-5p

microRNA set: ART5
